# ganglioneuroma cell

Organism: Homo sapiens
Source: Harmonizome dataset TISSUES Text-mining Tissue Protein Expression Evidence Scores
Set type: tissue
Association: protein-tissue associations from automated text-mining of biomedical literature
Measurement: association by text-mining

A benign neoplasm composed of nerve fibers and mature ganglion cells; regarded by many as a fully differentiated neuroblastoma. (BRENDA Tissue and Enzyme Source Ontology, BTO_0002093)

Genes (10):
LDB2, NELL2, STK11, TSC2, EIF4EBP1, RPS6KB1, B3GAT1, PTEN, SYP, MTOR
